fluvoxamine CTD 00007134
Homo sapiens, Enrichr library DSigDB

Set type: genes related to a drug: targets, kinase assay hits, perturbation signatures and literature links
Resource: http://tanlab.ucdenver.edu/DSigDB/DSigDBv1.0/

Genes (14):
- CYP3A4 (cytochrome P450 family 3 subfamily A member 4)
- CYP2C9 (cytochrome P450 family 2 subfamily C member 9)
- AVP (arginine vasopressin)
- CYP3A5 (cytochrome P450 family 3 subfamily A member 5)
- KCNH2 (potassium voltage-gated channel subfamily H member 2)
- CYP1A2 (cytochrome P450 family 1 subfamily A member 2)
- CYP19A1 (cytochrome P450 family 19 subfamily A member 1)
- TDP1 (tyrosyl-DNA phosphodiesterase 1)
- SCN5A (sodium voltage-gated channel alpha subunit 5)
- CASP3 (caspase 3)
- HTR2A (5-hydroxytryptamine receptor 2A)
- CASP7 (caspase 7)
- CYP2C19 (cytochrome P450 family 2 subfamily C member 19)
- ABCB11 (ATP binding cassette subfamily B member 11)
